glycine metabolic process
Homo sapiens, Harmonizome dataset GO Biological Process Annotations 2025

The chemical reactions and pathways involving glycine, aminoethanoic acid. (Gene Ontology, GO_0006544)

Link: http://amigo.geneontology.org/amigo/term/GO:0006544
Set type: biological process
Association: gene-biological process associations from curated gene annotations
Measurement: association by literature curation

Genes (8):
- SHMT2 (serine hydroxymethyltransferase 2)
- GCSH (glycine cleavage system protein H)
- GLYAT (glycine-N-acyltransferase)
- AMT (aminomethyltransferase)
- SHMT1 (serine hydroxymethyltransferase 1)
- RIDA (reactive intermediate imine deaminase A)
- BAAT (bile acid-CoA:amino acid N-acyltransferase)
- GLDC (glycine decarboxylase)
